Endocrine cell, Endocrine
Homo sapiens, CellMarker 2.0

Cell Ontology: CL:0000163
Papers: Targeting the cytoskeleton to direct pancreatic differentiation of human pluripotent stem cells. Nature biotechnology 2020 (PMID 32094658)
Tissue: Endocrine
Condition: normal

Marker genes (1):
- CHGA (chromogranin A): experiment (PMID 32094658)
